microRNA set: TXNDC11
Species: Homo sapiens
Database: miEAA, NPInter precursor

microRNAs (1):
hsa-mir-26a-1
